# X-linked thrombophilia due to factor IX defect

Organism: Xenopus laevis
Source: Alliance of Genome Resources disease annotations
Evidence codes: IEA electronic annotation

A thrombophilia characterized by normal levels of F9 antigen, but very high levels of F9 activity that has material basis in hemizygous gain of function mutation in F9 on chromosome Xq27.1.

Associated genes (2):
- f9.L (coagulation factor 9 L homeolog): implicated via orthology, IEA based on F9 (Hsa)
- f9.S (coagulation factor 9 S homeolog): implicated via orthology, IEA based on F9 (Hsa)

Identifier: DOID:0111899
Synonyms: THPH8; THROMBOPHILIA, X-LINKED, DUE TO FACTOR 9 DEFECT
Parent terms: is a X-linked monogenic disease; is a thrombophilia
